negative regulation of mitotic spindle assembly checkpoint signaling
Rattus norvegicus, Gene Ontology annotations

Any process that stops, prevents, or reduces the frequency, rate or extent of negative regulation of mitotic spindle assembly checkpoint signaling.

Identifier: GO:0140499
Parent terms: is a negative regulation of cell cycle process; is a positive regulation of mitotic metaphase/anaphase transition; is a positive regulation of mitotic sister chromatid segregation; is a negative regulation of spindle checkpoint; is a regulation of mitotic cell cycle spindle assembly checkpoint
Regulates: negatively regulates mitotic spindle assembly checkpoint signaling
Child terms with annotated genes: deactivation of mitotic spindle assembly checkpoint (3)
Aspect: biological process
Evidence codes: IEA electronic annotation; ISO sequence orthology; ISS sequence or structural similarity

Genes annotated directly (2):
- Ska1 (spindle and kinetochore associated complex subunit 1): involved in, ISS; IEA; ISO
- Ska3 (spindle and kinetochore associated complex subunit 3): involved in, ISS; IEA; ISO

Further genes annotated to more specific terms (3):
Prap1, Mad2l1bp, Mad1l1
